# MP:0009767 decreased sensitivity to xenobiotic induced morbidity/mortality

Organism: Mus musculus
Source: Enrichr library MGI Mammalian Phenotype 2017
Set type: genes associated with a phenotype

Genes (30):
A4galt, Ace, Ahr, Casp4, Cat, CCL13, Clec4d, Creb3l3, Cyp1a1, Cyp2e1, Dnase1, Drd1, Drd2, Fcer1g, Gnaz, Il33, Insr, Map3k8, Mmp9, Mtdh, Oprm1, Peli1, Pik3cb, PTPRVP, Rassf5,
Serpine1, SLCO1B1, Sostdc1, Tnfrsf14, Tnfrsf1a
